Organism: Homo sapiens
Source: Biocyc, Enrichment Map gene sets

Genes (6):
COASY, PANK1, PANK2, PANK3, PPCDC, PPCS

Pathway: coenzyme A biosynthesis
Identifier: COA-PWY-1
